TG(18:4(6Z,9Z,12Z,15Z)/22:5(7Z,10Z,13Z,16Z,19Z)/20:4(8Z,11Z,14Z,17Z))
Homo sapiens, Harmonizome dataset HMDB Metabolites of Enzymes

Link: http://www.hmdb.ca/metabolites/HMDB55520
Set type: metabolite
Association: protein-metabolite associations by manual literature curation
Measurement: association by literature curation

Genes (34):
APOA1, APOA4, APOA5, APOB, APOC3, APOE, CD36, CEL, CES1, CETP, CPT1A, CPT1B, CPT2, DGAT1, DGAT2, LIPA, LIPC, LIPE, LIPF, LIPG, LPL, MGLL, MOGAT1, MOGAT2, MOGAT3,
MTTP, P4HB, PLB1, PNLIP, PNLIPRP1, PNLIPRP2, PNPLA3, PNPLA4, SLC27A1
